RIB
Caenorhabditis elegans, WormBase anatomy annotations

Neuron class of two interneurons with cell bodies in the lateral ganglia.

Identifier: WBbt:0005834
Parent terms: is a interneuron; is a nerve ring neuron
Child terms with annotated genes: RIBR (331); RIBL (468)
Further genes annotated only to more specific terms: 415

Genes expressed here: enriched, WBPaper00061651 (76):
- aptf-1 (Transcription factor aptf-1)
- arcp-1 (ANK_REP_REGION domain-containing protein)
- avr-15 (Ig-like domain-containing protein;Neurotransmitter-gated ion-channel transmembrane domain-containing protein)
- B0001.8 (GTP pyrophosphokinase;SET domain-containing protein;Tudor domain-containing protein)
- C05D9.7 (uncharacterized protein)
- C08G9.1 (Activin_recp domain-containing protein)
- C17H12.10 (Ion_trans_2 domain-containing protein)
- C47E8.3 (G-protein coupled receptors family 1 profile domain-containing protein)
- cab-1 (Protein cab-1)
- cah-4 (Alpha-carbonic anhydrase domain-containing protein)
- cal-4 (EF-hand domain-containing protein)
- casy-1 (Calsyntenin C-terminal domain-containing protein;Secreted calsyntenin-1)
- cca-1 (Voltage-dependent T-type calcium channel subunit alpha)
- CD4.1 (Transmembrane protein 119)
- ceh-32 (Homeobox protein ceh-32)
- ceh-45 (Homeobox domain-containing protein)
- cho-1 (High-affinity choline transporter 1)
- ctc-1
- ctc-2
- ctc-3
- egl-21 (Carboxypeptidase E)
- egl-3 (Neuroendocrine convertase 2)
- enpl-1 (Endoplasmin homolog)
- exc-9 (Cysteine-rich protein 1)
- exp-2 (BTB domain-containing protein)
- F07H5.4 (pseudo)
- F21C10.3 (CX domain-containing protein)
- F43D2.6 (uncharacterized protein)
- F59B10.3 (uncharacterized protein)
- F59B8.1 (Daxx;SPX domain-containing protein;uncharacterized protein)
- flp-2 (SPREPIRF-amide)
- flp-9 (KPSFVRF-amide 2)
- gbb-2 (Gamma-aminobutyric acid type B receptor subunit 2)
- glb-19 (Globin domain-containing protein)
- gpd-2 (Glyceraldehyde-3-phosphate dehydrogenase 2)
- gpd-3 (Glyceraldehyde-3-phosphate dehydrogenase 3)
- hot-1 (Homolog of Odr-2 (Two))
- ins-24 (INSulin related)
- lag-1 (Suppressor of hairless protein homolog)
- lgc-40 (Ligand-Gated ion Channel)
- MTCE.33
- ND5 (NADH dehydrogenase subunit 5)
- nlp-13 (Neuropeptide-Like Protein)
- nrsn-1 (uncharacterized protein)
- nssp-19 (Neuropeptide-Like Protein)
- oig-1 (Immunoglobulin domain-containing protein oig-1)
- pccb-1 (Propionyl-CoA carboxylase beta chain, mitochondrial)
- pdf-1 (Pigment dispersing factor homolog pdf-1)
- pdfr-1 (Calcitonin receptor-like protein 1)
- pdi-6 (Protein disulfide-isomerase A6 homolog)
- pgal-1 (putative peptidyl-alpha-hydroxyglycine alpha-amidating lyase pgal-1)
- pghm-1 (putative peptidylglycine alpha-hydroxylating monooxygenase 1)
- R04A9.1 (Late nodulin)
- R05D7.3 (Transmembrane protein 200C;uncharacterized protein)
- R12G8.1 (Phorbol-ester/DAG-type domain-containing protein)
- rbm-25 (PWI domain-containing protein;RRM domain-containing protein)
- rcan-1 (Calcipressin-like protein)
- rskn-1 (Putative ribosomal protein S6 kinase alpha-1;Ribosomal protein S6 kinase)
- sbt-1 (Neuroendocrine protein 7B2)
- snt-4 (C2 domain-containing protein)
- snt-6 (C2 domain-containing protein)
- sto-3 (Stomatin-3)
- T19D7.5 (uncharacterized protein)
- T20B3.14 (Neuropeptide-Like Protein)
- tba-9 (Tubulin alpha chain)
- unc-25 (Glutamate decarboxylase;Glutamate decarboxylase 1)
- unc-46 (Lysosome-associated membrane glycoprotein 5)
- unc-80 (Protein unc-80)
- vpat-1 (MFS domain-containing protein;Major facilitator superfamily (MFS) profile domain-containing protein)
- W05B2.2 (BPTI/Kunitz inhibitor domain-containing protein)
- Y39G8C.2 (Protein kinase domain-containing protein)
- ZC434.9 (ShKT domain-containing protein)
- ZC443.4 (DUF659 domain-containing protein)
- ZC581.9 (Protein kinase domain-containing protein)
- zig-5 (Zwei Ig domain protein zig-5)
- zip-2 (Transcription factor zip-2)
